# CELL BODY

Organism: Homo sapiens
Source: Enrichr library COMPARTMENTS Curated 2025
Set type: proteins located in a subcellular compartment
Resource: https://compartments.jensenlab.org/Search

Genes (239):
ABL1, ACOD1, ACTA1, ACTA2, ACTC1, ACTG2, ADCY8, ADCYAP1, AMIGO1, ANG, APOB, APOD, APOE, ARC, ARHGEF7, ATOH7, ATP13A2, ATP1A2, ATP1A3, ATP1B2, ATP7A, ATXN10, AZIN2, BRINP1, BRINP2,
BRINP3, C4A, CACNA1A, CACNA1B, CACNA1E, CADM2, CALB1, CCR2, CD200, CD22, CDC42, CDK5, CDK5R1, CHRNA3, CHRNA4, CIB1, CLASP1, CNTF, CNTNAP2, COBL, CORIN, CREB3L4, CRHBP, CRIPT, CTNND2,
CX3CL1, CX3CR1, CXADR, DAB2IP, DCTN1, DHX36, DIP2B, DPYSL3, DSCAM, EFHC1, ELOVL5, EPHA5, ERMN, FBXO31, FBXW11, FCGR2B, FLRT1, FMR1, FRMD7, FYCO1, FYN, GALP, GHRH, GIGYF2, GLRA1,
GNA12, GPM6A, GRIA1, GRIA2, GRIA4, GRIK3, GRIN3A, GRIN3B, GSK3A, HCFC1, HDAC6, HIP1R, HMCN2, HPN, HSP90AA1, HSP90AB1, INSR, ITPR3, KCNA1, KCNA2, KCNB1, KCNB2, KCNC1, KCNC2, KCNC3,
KCNC4, KCND1, KCND2, KCND3, KCNE3, KCNJ10, KCNN1, KCNN2, KCNN3, KCNN4, KIF5C, KLHL1, KLHL14, KNCN, KNDC1, L1CAM, LRRK2, MAP1B, MAP1S, MAPK8IP3, MAPT, MCRS1, METAP1, METAP2, MMP12,
MUL1, MYO1D, MYOT, NCDN, NCOA3, NDN, NEURL1, NPFF, NRSN1, NRSN2, NRXN1, NSMF, OLFM1, OMP, P2RX2, P2RX4, P2RY1, PAFAH1B1, PDE1A, PDE1B, PDE1C, PDYN, PENK, PGRMC1, PI4K2A,
PICALM, PIEZO2, PINK1, PITPNM1, PJVK, PNOC, PPP2R1A, PRG2, PRKAA1, PRKAA2, PTK2B, PTK7, PTPRN, RAB17, RAB5A, RACK1, RAPGEF2, RGS8, RIC3, RIN3, RIT2, RNF112, RNF157, RPL28, RPS6,
RTN4R, RTN4RL2, SEPTIN14, SEPTIN4, SERPINI1, SEZ6, SEZ6L, SEZ6L2, SHANK2, SHTN1, SIRT2, SKOR1, SLC12A2, SLC12A5, SLC1A1, SLC1A2, SLC1A3, SLC24A1, SLC2A13, SLC38A1, SLC38A7, SLC4A10, SLC4A8, SLC5A7, SLC6A1,
SLC6A2, SLC6A3, SLC6A6, SLC8A1, SLC8A2, SLC8A3, SMN1, SMN2, SNCA, SNCAIP, SNCB, SNCG, SOD1, SORBS2, SPTBN4, SRR, STAU1, STAU2, STMN2, STRN, STRN3, SYAP1, SYNDIG1, TGFB2, TH,
THY1, TMC7, TMEM100, TMEM132E, TRPM4, TTBK1, TUBB, UBB, UNC5A, VTI1A, VTI1B, ZNF385A, ZNF804A, ZPR1
